GO term: sucrose alpha-glucosidase activity
Species: Candidozyma auris
Database: Gene Ontology annotations
Description: Catalysis of the reaction: sucrose + H2O = alpha-D-glucose + beta-D-fructose.
Identifier: GO:0004575
Synonyms: sucrose alpha-D-glucohydrolase activity
Parent terms: is a beta-fructofuranosidase activity; is a alpha-glucosidase activity
Aspect: molecular function
Evidence codes: IEA electronic annotation

Genes annotated directly (1):
- B9J08_004534: enables, IEA
